transition metal ion transport
Homo sapiens, Harmonizome dataset GO Biological Process Annotations 2015

The directed movement of transition metal ions into, out of or within a cell, or between cells, by means of some agent such as a transporter or pore. A transition metal is an element whose atom has an incomplete d-subshell of extranuclear electrons, or which gives rise to a cation or cations with an incomplete d-subshell. Transition metals often have more than one valency state. Biologically relevant transition metals include vanadium, manganese, iron, copper, cobalt, nickel, molybdenum and silver. (Gene Ontology, GO_0000041)

Link: http://amigo.geneontology.org/amigo/term/GO:0000041
Set type: biological process

Genes (107):
- ATOX1 (antioxidant 1 copper chaperone)
- ATP6AP1 (ATPase H+ transporting accessory protein 1)
- ATP6V0A1 (ATPase H+ transporting V0 subunit a1)
- ATP6V0A2 (ATPase H+ transporting V0 subunit a2)
- ATP6V0A4 (ATPase H+ transporting V0 subunit a4)
- ATP6V0B (ATPase H+ transporting V0 subunit b)
- ATP6V0C (ATPase H+ transporting V0 subunit c)
- ATP6V0D1 (ATPase H+ transporting V0 subunit d1)
- ATP6V0D2 (ATPase H+ transporting V0 subunit d2)
- ATP6V0E1 (ATPase H+ transporting V0 subunit e1)
- ATP6V0E2 (ATPase H+ transporting V0 subunit e2)
- ATP6V1A (ATPase H+ transporting V1 subunit A)
- ATP6V1B1 (ATPase H+ transporting V1 subunit B1)
- ATP6V1B2 (ATPase H+ transporting V1 subunit B2)
- ATP6V1C1 (ATPase H+ transporting V1 subunit C1)
- ATP6V1C2 (ATPase H+ transporting V1 subunit C2)
- ATP6V1D (ATPase H+ transporting V1 subunit D)
- ATP6V1E1 (ATPase H+ transporting V1 subunit E1)
- ATP6V1E2 (ATPase H+ transporting V1 subunit E2)
- ATP6V1F (ATPase H+ transporting V1 subunit F)
- ATP6V1G1 (ATPase H+ transporting V1 subunit G1)
- ATP6V1G2 (ATPase H+ transporting V1 subunit G2)
- ATP6V1G3 (ATPase H+ transporting V1 subunit G3)
- ATP6V1H (ATPase H+ transporting V1 subunit H)
- ATP7A (ATPase copper transporting alpha)
- ATP7B (ATPase copper transporting beta)
- CBLIF (cobalamin binding intrinsic factor)
- CCS (copper chaperone for superoxide dismutase)
- CLTC (clathrin heavy chain)
- COX17 (cytochrome c oxidase copper chaperone COX17)
- CP (ceruloplasmin)
- CUTC (cutC copper transporter)
- DNM2 (dynamin 2)
- FKBP4 (FKBP prolyl isomerase 4)
- FTH1 (ferritin heavy chain 1)
- FTHL17 (ferritin heavy chain like 17)
- FTL (ferritin light chain)
- FTMT (ferritin mitochondrial)
- HEPH (hephaestin)
- HEPHL1 (hephaestin like 1)
- HFE (homeostatic iron regulator)
- IREB2 (iron responsive element binding protein 2)
- LMTK2 (lemur tail kinase 2)
- LTF (lactotransferrin)
- MCOLN1 (mucolipin TRP cation channel 1)
- MELTF (melanotransferrin)
- MT3 (metallothionein 3)
- NECTIN1 (nectin cell adhesion molecule 1)
- PICALM (phosphatidylinositol binding clathrin assembly protein)
- RAB11B (RAB11B, member RAS oncogene family)
- REP15 (RAB15 effector protein)
- SCARA5 (scavenger receptor class A member 5)
- SCO1 (synthesis of cytochrome C oxidase 1)
- SCO2 (synthesis of cytochrome C oxidase 2)
- SFXN1 (sideroflexin 1)
- SLC11A1 (solute carrier family 11 member 1)
- SLC11A2 (solute carrier family 11 member 2)
- SLC25A37 (solute carrier family 25 member 37)
- SLC30A1 (solute carrier family 30 member 1)
- SLC30A10 (solute carrier family 30 member 10)
- SLC30A2 (solute carrier family 30 member 2)
- SLC30A3 (solute carrier family 30 member 3)
- SLC30A4 (solute carrier family 30 member 4)
- SLC30A5 (solute carrier family 30 member 5)
- SLC30A6 (solute carrier family 30 member 6)
- SLC30A7 (solute carrier family 30 member 7)
- SLC30A8 (solute carrier family 30 member 8)
- SLC30A9 (solute carrier family 30 member 9)
- SLC31A1 (solute carrier family 31 member 1)
- SLC31A2 (solute carrier family 31 member 2)
- SLC39A1 (solute carrier family 39 member 1)
- SLC39A10 (solute carrier family 39 member 10)
- SLC39A11 (solute carrier family 39 member 11)
- SLC39A12 (solute carrier family 39 member 12)
- SLC39A13 (solute carrier family 39 member 13)
- SLC39A14 (solute carrier family 39 member 14)
- SLC39A2 (solute carrier family 39 member 2)
- SLC39A3 (solute carrier family 39 member 3)
- SLC39A4 (solute carrier family 39 member 4)
- SLC39A5 (solute carrier family 39 member 5)
- SLC39A6 (solute carrier family 39 member 6)
- SLC39A7 (solute carrier family 39 member 7)
- SLC39A8 (solute carrier family 39 member 8)
- SLC39A9 (solute carrier family 39 member 9)
- SLC40A1 (solute carrier family 40 member 1)
- SNX3 (sorting nexin 3)
- STEAP1 (STEAP family member 1)
- STEAP1B (STEAP family member 1B)
- STEAP2 (STEAP2 metalloreductase)
- STEAP3 (STEAP3 metalloreductase)
- STEAP4 (STEAP4 metalloreductase)
- TCIRG1 (T cell immune regulator 1, ATPase H+ transporting V0 subunit a3)
- TCN1 (transcobalamin 1)
- TCN2 (transcobalamin 2)
- TF (transferrin)
- TFR2 (transferrin receptor 2)
- TFRC (transferrin receptor)
- TRPC1 (transient receptor potential cation channel subfamily C member 1)
- TRPC3 (transient receptor potential cation channel subfamily C member 3)
- TRPC4 (transient receptor potential cation channel subfamily C member 4)
- TRPC5 (transient receptor potential cation channel subfamily C member 5)
- TRPC6 (transient receptor potential cation channel subfamily C member 6)
- TRPC7 (transient receptor potential cation channel subfamily C member 7)
- TRPM2 (transient receptor potential cation channel subfamily M member 2)
- TTYH1 (tweety family member 1)
- ZP2 (zona pellucida glycoprotein 2)
- ZP3 (zona pellucida glycoprotein 3)
